absent adenohypophysis
Mus musculus, Mouse Genome Informatics, Mammalian Phenotype annotations of single-gene genotypes

absence of the anterior part of the pituitary that secretes a variety of hormones

Identifier: MP:0008320
Synonyms: absent adenophysis; absent anterior pituitary lobe
Parent terms: is a abnormal adenohypophysis morphology

Genes whose perturbation gives this phenotype (6):
- Lhx3 (LIM homeobox protein 3): Lhx3<tm1Lmgd>/Lhx3<tm1Lmgd> PMID:8638120; Lhx3<tm1(cre)Slp>/Lhx3<tm1(cre)Slp> PMID:16859901
- Fgfr2 (fibroblast growth factor receptor 2): Fgfr2<tm1.1Dsn>/Fgfr2<tm1.1Dsn> PMID:10631169; Fgfr2<tm3Dsn>/Fgfr2<tm3Dsn> PMID:11180951
- Rpgrip1l (Rpgrip1-like): Rpgrip1l<tm1a(EUCOMM)Wtsi>/Rpgrip1l<tm1a(EUCOMM)Wtsi>
- B9d2 (B9 protein domain 2): B9d2<tm1a(EUCOMM)Wtsi>/B9d2<tm1a(EUCOMM)Wtsi>
- Fgf10 (fibroblast growth factor 10): Fgf10<tm1Ska>/Fgf10<tm1Ska> PMID:11062007
- Nog (noggin): Nog<tm1Amc>/Nog<tm1Amc> PMID:17359964
